Set: PMC9713816-DataSheet4.xlsx-network-TGFBR1 TGFBR1
Species: Homo sapiens
Database: Enrichr library Rummagene kinases
Study: PMC9713816
Set type: gene sets mined from supplementary tables of open-access papers
Resource: https://rummagene.com/

Genes (18):
FGFR2, HIPK2, TGFA, MMP24, COL4A6, CDK4, COL26A1, TGFBR3, TGFBRAP1, FGF11, TGIF2, HIPK1, SMAD4, FGF2, TGFBI, FGF7, FGF3, COL12A1
